Gene set: LAMA2
Species: Homo sapiens
Database: Harmonizome dataset Pathway Commons Protein-Protein Interactions
Description: laminin, alpha 2. Laminin, an extracellular protein, is a major component of the basement membrane. It is thought to mediate the attachment, migration, and organization of cells into tissues during embryonic development by interacting with other extracellular matrix components. It is composed of three subunits, alpha, beta, and gamma, which are bound to each other by disulfide bonds into a cross-shaped molecule. This gene encodes the alpha 2 chain, which constitutes one of the subunits of laminin 2 (merosin) and laminin 4 (s-merosin). Mutations in this gene have been identified as the cause of congenital merosin-deficient muscular dystrophy. Two transcript variants encoding different proteins have been found for this gene. [provided by RefSeq, Jul 2008] (NCBI Entrez Gene Database, 3908)
Link: http://www.ncbi.nlm.nih.gov/gene/3908
Set type: interacting protein
Association: protein-protein associations from low-throughput or high-throughput protein-protein interaction data
Measurement: association by data aggregation

Genes (8):
- DAG1 (dystroglycan 1)
- FYN (FYN proto-oncogene, Src family tyrosine kinase)
- LAMB1 (laminin subunit beta 1)
- LAMC3 (laminin subunit gamma 3)
- RPSA (ribosomal protein SA)
- SNAPIN (SNAP associated protein)
- TRIM63 (tripartite motif containing 63)
- UBC (ubiquitin C)
